Organism: Homo sapiens
Source: Harmonizome dataset HMDB Metabolites of Enzymes
Set type: metabolite
Association: protein-metabolite associations by manual literature curation
Measurement: association by literature curation

Genes (48):
- PSAP (prosaposin)
- SMPD1 (sphingomyelin phosphodiesterase 1)
- PIGT (phosphatidylinositol glycan anchor biosynthesis class T)
- GBA2 (glucosylceramidase beta 2)
- NPC2 (NPC intracellular cholesterol transporter 2)
- B3GALT5 (beta-1,3-galactosyltransferase 5)
- GLTP (glycolipid transfer protein)
- SMPD4 (sphingomyelin phosphodiesterase 4)
- PIGF (phosphatidylinositol glycan anchor biosynthesis class F)
- CD1D (CD1d molecule)
- CD1C (CD1c molecule)
- PIGK (phosphatidylinositol glycan anchor biosynthesis class K)
- PIGY (phosphatidylinositol glycan anchor biosynthesis class Y)
- PIGZ (phosphatidylinositol glycan anchor biosynthesis class Z (Gwada blood group))
- PIGA (phosphatidylinositol glycan anchor biosynthesis class A)
- B3GAT1 (beta-1,3-glucuronyltransferase 1)
- ENPP7 (ectonucleotide pyrophosphatase/phosphodiesterase 7)
- PIGW (phosphatidylinositol glycan anchor biosynthesis class W)
- PIGX (phosphatidylinositol glycan anchor biosynthesis class X)
- GM2A (ganglioside GM2 activator)
- PIGH (phosphatidylinositol glycan anchor biosynthesis class H)
- CD1E (CD1e molecule)
- PIGC (phosphatidylinositol glycan anchor biosynthesis class C)
- SAMD8 (sterile alpha motif domain containing 8)
- PIGM (phosphatidylinositol glycan anchor biosynthesis class M)
- PIGB (phosphatidylinositol glycan anchor biosynthesis class B)
- PLEKHA8P1 (pleckstrin homology domain containing A8 pseudogene 1)
- PIGV (phosphatidylinositol glycan anchor biosynthesis class V)
- PIGS (phosphatidylinositol glycan anchor biosynthesis class S)
- PIGP (phosphatidylinositol glycan anchor biosynthesis class P)
- PIGQ (phosphatidylinositol glycan anchor biosynthesis class Q)
- PIGG (phosphatidylinositol glycan anchor biosynthesis class G (EMM blood group))
- LBP (lipopolysaccharide binding protein)
- CPTP (ceramide-1-phosphate transfer protein)
- PIGU (phosphatidylinositol glycan anchor biosynthesis class U)
- PIGN (phosphatidylinositol glycan anchor biosynthesis class N)
- CD1A (CD1a molecule)
- GBGT1 (globoside alpha-1,3-N-acetylgalactosaminyltransferase 1 (FORS blood group))
- GPAA1 (glycosylphosphatidylinositol anchor attachment 1)
- SMPD2 (sphingomyelin phosphodiesterase 2)
- PIGO (phosphatidylinositol glycan anchor biosynthesis class O)
- CD1B (CD1b molecule)
- B3GNT5 (UDP-GlcNAc:betaGal beta-1,3-N-acetylglucosaminyltransferase 5)
- SMPD3 (sphingomyelin phosphodiesterase 3)
- PIGL (phosphatidylinositol glycan anchor biosynthesis class L)
- PLEKHA8 (pleckstrin homology domain containing A8)
- GLTPD2 (glycolipid transfer protein domain containing 2)
- PLCD3 (phospholipase C delta 3)

Gene set: SM(d18:0/22:1(13Z))
Link: http://www.hmdb.ca/metabolites/HMDB12092
